Organism: Homo sapiens
Source: MSigDB 2026.2.Hs, Human Phenotype Ontology

Members (244):
DAW1, ODAD2, PSMD12, CD40LG, STIM1, NME8, IL21R, IGHM, DNAAF19, RNU4ATAC, BCOR, ADAT3, BTK, WAS, AIRE, TRAC, DOCK2, TBX1, FCGR3A, RPGR, PTEN, DRC1, DRC2, GNS, CD28,
DNAAF11, BPTF, NCKAP1L, CDCA7, FZD2, FLT3LG, ZMYND10, CBLB, MAP3K7, ZFPM2, DPF2, IKBKB, DNAH7, IL7R, CFAP300, SRCAP, WDR26, TFE3, ANAPC1, JAGN1, DPP9, PAN2, STK36, MSX1, CEBPE,
PRKCD, DNAL1, FGFR3, DNAAF2, CCDC40, CD3E, TOP2B, FOXP1, ATN1, COL2A1, UBB, RSPH4A, CDC42BPB, TP63, DNAAF6, EYA4, AP3B1, RELB, PDCD1, ODAD4, SETD2, BRWD1, UNC119, KDM6B, SEC61A1,
DLG1, TRAF3, SPEF2, NECTIN1, ARHGAP29, SRY, HYDIN, IGKC, TNRC6B, PRKAR1B, DOCK11, NME5, USP26, SPAG1, MNS1, DNAJB13, TCF3, USB1, TPP2, BMP4, KAT6A, CD19, RNU4-2, IL17RA, SPINK5,
FOXJ1, PHIP, RSPH1, IDS, POLR3A, CR2, DNAI2, ELN, KMT2A, LRRC7, RFXAP, ZNF341, DNAH5, INSR, IL6R, H4C3, MGP, BAP1, COL11A1, POLR1A, HYAL1, SDCCAG8, RIC1, A2ML1, PIK3CG,
PLCG2, KMT2D, MEG3, CD4, IL2RB, RSPH3, CCDC39, DNAI1, HEPHL1, LIG1, GLRA2, SH3KBP1, ICOS, TMCO1, ICOSLG, H4C5, CORO1A, FEM1B, CD3G, JAK3, NFKBIA, GRHL3, MCIDAS, TAF4, ACP5,
ITPR3, FBXO11, CFAP52, IRF6, DNAH11, DDB1, MLXIPL, TAOK1, ODAD1, C1QB, CFAP298, ZEB2, CFAP74, LBR, KDM6A, DNAH1, RPL11, ADA2, SYK, CD79A, DLK1, BLNK, THRB, RAC2, DNAAF4,
WFDC2, SLC35C1, NBN, ADA, IGHG2, CD3D, IKBKG, FOCAD, CDH1, PCYT1A, NEK10, COBLL1, KMT5B, ATXN7L3, DYRK1A, RNF2, DNAAF3, KIF15, NFKB2, ARHGEF38, SMARCD2, AGR2, POGZ, CLXN, CCNO,
TLR8, LRRC56, DNAH9, RTL1, CFAP221, CD79B, GUSB, AMOTL1, GAS2L2, RAP1B, MAPK1, IKZF2, FLNA, TNFRSF13B, DRC4, SLC37A4, IRF4, DNAAF5, RSPH9, DOCK8, LRBA, DLX4, IDUA, ODAD3, GNPTAB,
RFX5, TNFRSF13C, TTC12, PDGFRA, DHCR7, DNAAF1, CCDC47, PSMB8, CFI, OFD1, RAC1, MAGT1, GNB2, RAI1, IGLL1, NAA10, SMG9, PGM1, IL6ST

Gene set: HP_RECURRENT_OTITIS_MEDIA
Recurrent otitis media. Increased susceptibility to otitis media, as manifested by recurrent episodes of otitis media. [https://orcid.org/0000-0002-0736-9199]
Exact source: HP:0000403
